Organism: Bacillus subtilis 168
Source: iModulonDB, dataset nicolas
Method: independent component analysis of an RNA expression compendium
Expression variance explained: 0.85%

Member genes:
- yflS (BSU_07570): malate transporter [Inorganic ion transport and metabolism]
- maeN (BSU_31580): Na+/malate symporter [Energy production and conversion]
- ywkB (BSU_37040): unknown [Function unknown]
- maeA (BSU_37050): NAD-dependent malate dehydrogenase [Energy production and conversion]
- S1434 (new_3802167_3802257_c): 5'UTR of maeA

iModulon: MalR – Malate iModulon
Regulator: MalR
Function: Malate uptake and utilization
Category: Carbon
Overlap with the known regulon: precision 100%, recall 100%
